Set: SP2_K562_hg19_1 (part 1 of 2)
Species: Homo sapiens
Database: Harmonizome dataset ENCODE Transcription Factor Binding Site Profiles
Set type: transcription factor binding site profile
Association: gene-transcription factor binding site profile associations by binding of transcription factor near transcription start site of gene in cell line
Measurement: transcription factor DNA-binding by ChIP-seq

Genes (3265):
USP20, DAPK3, ZNF174, PMF1, NAA60, RRAGC, TMEM161B, AIRIM, FBXO31, FAM217B, METTL25B, SNORA13, PPM1F, MSH2, MACO1, SIX5, GTF3C5, MIR1539, NFKBIL1, NDUFB11, KANK3, ZNF691, VPS50, LZTS2, OTX1,
MICALL2, POLA1, RER1, H4C11, KLF10, HK2, DGCR8, DGCR2, ZNF143, EIF3J, LOC730101, SLF2, ZNF629, LOC100507462, TM7SF2, SYNGR4, EEF1D, KCTD7, LDLR, LBR, H4C2, ZNF621, RRBP1, BLTP2, RNF115,
NFIA, FARP2, GNAI2, SHKBP1, ZNF655, AMFR, CDKN2D, MIR4479, LTV1, CDK5RAP3, GGT7, PMS1, TPX2, ERCC1, BRIX1, TIPE1, NIPAL3, TRPT1, ZNF714, YPEL1, KDM4B, ZFP64, CIC, TYW1, WDR7,
CENPO, GCDH, LOC100129518, NUDT18, LRATD1, BMP6, ZNF384, RPL36, RBM27, SHMT1, GNAS-AS1, SKA2, MRPS10, EPHB3, GUCD1, CDKL5, ZFP36L2, NDUFA11, LYAR, NDUFB5, ANGEL1, HAUS8, SNRPD1, ZNF708, EIF3G,
RBM42, SLC38A7, MIR22HG, GBA2, CNDP2, EIF2S1, NDUFS8, MIR3655, WDR45, ZNF282, NR2F6, ZSCAN32, ZER1, ATP13A2, POLL, SPATC1L, TMEM167A, TNRC6B, PIGN, ARID4B, ARL2-SNX15, LMBR1L, UGP2, FAM120AOS, PSAT1,
LRRC20, NCBP1, AP1S2, SNORD49A, TRIP11, TMEM161A, SPC24, LUZP6, ERI3, UBFD1, MRGBP, SURF1, TASOR, GET4, NBN, HES6, ELP4, FANCI, TRAF7, ZNF326, SEC13, HNRNPR, UNG, BTD, FRG1,
CHSY1, ERC2, DDIT4, LMTK2, RRP8, BBS10, SLC25A36, UBE2L3, NCK1, CCNL2, ITSN1, PDP2, MEIS1, BCL2L1, PIK3IP1, XRCC6, MAF1, STAT3, LSM4, ANKRD40, PCLAF, SLC35B1, DNAL4, LRRC14, CASP8AP2,
TTF2, PPP3CA, TMEM242, RIOK3, FBXL6, MAPK8IP3, MVD, RAVER1, RGS9BP, GMNN, NGRN, B9D1, EIF2B4, IQUB, ATP6V0A2, TAF12, SNRPA, STK36, LOC100131691, PER3, MORC3, CCDC82, LMLN, OS9, DENND2C,
RIDA, PUF60, POLR3D, LRRC28, ZNF776, COPS8, SYPL1, CYB5A, IK, ADD1, PRPF6, SETD5, CHKB-CPT1B, POP5, ZNF587, SNORA26, C5orf22, WHAMM, CDPF1, SLC39A3, GPATCH4, MTHFR, UNC45A, MIEF2, PSENEN,
ONECUT2, ZNF443, MED8, G3BP1, SGTA, PCCB, ATP5F1C, TRMT6, RNF41, PSMB10, TTC41P, RHPN1, H2AZ1, RO60, MAP3K3, RBM48, PDIA4, E2F7, MNX1, NUDT16L1, JAGN1, BTG1, EIF6, CREB3, GGA1,
EIF2B1, ENTPD3-AS1, DNAAF3, IFNGR1, DEPDC5, NONO, HSPB6, LOC728819, COPS4, ZNF707, HEMK2, ABHD17B, SDR42E1, EIF1, DCAF15, DNAJB11, HDAC11, MEGF8, ROGDI, CEP162, CYB5B, LEO1, JMJD8, TRAPPC10, TM9SF1,
BCR, NDUFAF8, HACL1, ANKRD24, KPNB1, MYLIP, SARS2, EIF4A1, NANOS1, TES, USP22, SMIM7, RP9, UVRAG, ARL4A, ATP6V0D1, TSFM, FYN, WDR73, TXLNA, ZNF398, DUSP12, SAP130, DUSP7, MAPK1IP1L,
KLF7, SND1, RHOT2, MCM3, UBE2I, CNOT3, DDX39A, ZSCAN12, PLSCR1, LOC100506368, TMEM222, GMEB1, ESS2, SLC35B2, CHCHD7, ST3GAL3, TMEM8B, LOC100499484, VPS53, GLRX5, ACSF2, C11orf68, PGAM5, ARL8B, PDZD7,
SIRT6, DENR, ERAP1, PGBD1, SYCP2L, RWDD4, RAP2B, NUDT21, PER2, PARP6, KATNBL1, TBCB, WDR37, EIF5A, CFAP36, NKIRAS2, BACC1, ZNF671, GTF3C1, BLOC1S3, SOD1, HS2ST1, POLR2I, TRRAP, TRAPPC6A,
DDX10, ZNF440, C11orf65, ZKSCAN1, TMEM91, CEP44, SNORD61, BAD, PGBD2, TRAPPC2B, HTT, KPNA4, UBR7, STAT2, MNMIP1, KIF18B, RUMY2, DNPEP, RBM45, GUSBP2, CCDC134, KAT6A, SLC35A3, COX4I1, KAT8,
PSMG1, SAP30, KATNB1, MON1B, RPL7L1, KIF1B, PPP4R3B, PRICKLE4, NBPF1, KIAA0513, RTRAF, PURA, UQCC3, XYLB, NDUFAF2, TCF3, ZNF211, SSU72, HIBCH, AP3M1, VMAC, HNRNPU, C15orf40, JRK, ADPRM,
OGFOD1, MRPL18, SERINC1, ARHGEF18, NSDHL, PPP2CB, POMK, ELAVL1, PSMD1, SNORA78, ZFP62, TIMM17B, DRAP1, PEF1, NDUFA7, SHOC2, KCTD18, FAAP24, GDF11, NOMO2, MDM4, ERCC2, ASPM, MIR4442, ANAPC5,
PRR11, PAQR3, GBF1, PDK2, ANKRD16, LLGL1, CPTP, B4GALT7, ZNF43, AKAP13, SNORA71E, MAPK14, MAP3K11, HSPE1-MOB4, C1QBP, CENPM, RPL10, WASHC3, RASSF7, MRE11, AKAP17A, MKRN2, TTC13, WDCP, SEC11A,
TUBA1C, U2AF1L4, INTS4, USP1, MEX3B, EEF1E1, TSR3, COMMD9, MPND, RPL11, SNAI3, OGDH, FANCB, SMAD2, COPS3, HAUS6, PGRMC2, CDC50A, ARHGAP19-SLIT1, SPDYC, RAB11B, TLE6, STT3B, ANKHD1, FOXJ1,
RPL13A, ARL5C, RBP5, ZNF441, ELOC, TRMT61B, ZNF429, GAPVD1, DSCR4, USF2, GTPBP4, HIKESHI, LRRC8A, RPS8, SLC9A5, RNF34, CRELD2, ATP5MK, P2RX6, PER1, GGCT, PUS1, HNRNPDL, MLEC, ALYREF,
TOM1L2, LOC727710, ZNF77, PRDM7, ZSCAN2, PIGS, GFI1, ALDH6A1, SCARNA16, TMEM9, SLC43A2, YPEL2, POLD4, POFUT1, SMARCD1, ERGIC1, CCNK, ZNF202, ZNF615, MIR663A, ZDHHC18, EEF1A1, NOL12, ADARB1, LOC100288069,
HAUS7, ZNF44, IQGAP3, DEF8, AGFG1, DCLRE1B, BLM, NECAP2, TCTN2, HEBP2, TBCCD1, RECQL4, NOL7, CNPY3, ZNF724, VPS4A, ATXN1L, NOL10, PHPT1, ACTR2, SLC2A8, RHPN1-AS1, TOP2B, ZNF519, PRAME,
TMEM248, ZNF554, ENOPH1, GLA, CRYZL1, ZRANB2, PRR13, RNF216P1, SERTAD3, USP14, SUGP2, HNRNPUL2, DNAJC11, FAM117A, LTN1, PXMP4, ACO2, TUBA1B, FIS1, BAHD1, KCTD9, FOXO1, GNAZ, SSRP1, SLC25A33,
OMA1, PSMB7, CWC15, COPS9, MTF1, MRPL20, CCDC121, VPS35, TAF3, ABCC10, WDR74, AP5Z1, INPP5K, LINC00273, SNHG9, HNRNPF, MBIP, CT55, DMAC2, ICAM5, CEBPG, GEMIN8, TTC5, RBBP4, PLPP6,
CFAP43, PIGF, NFATC2IP, COTL1, CREB3L4, PSCA, UBE2Z, TMEM53, RBIS, CYB561A3, PWWP2A, SLC25A1, NRXN2, TOMM22, TEDC1, ZCCHC4, MAP4, CCDC137, DRC3, NCOA2, ESR2, ZNF252P-AS1, PIGO, STX16, MIR191,
OTULINL, CDK4, METAP2, XRCC4, LYNX1, POLR3C, MTMR12, MED23, CLSPN, COQ7, ANO8, LIN52, MAP1LC3B, NDUFA2, NAA80, LRIG1, DCP1A, ANKRD36, ZKSCAN5, PIGC, ZBTB3, JPT2, SHC1, RPL5, CD82,
ZNF548, POLR2J, HCCS, RPA1, RFC2, LOC286190, MIR3648-1, FBXO24, TOP2A, FIRRM, GPC2, CDK16, PAIP2B, POLDIP3, RRP7A, EFNB2, ZNF598, RDH10, PTDSS2, FAM185A, KIF22, CHCHD3, PARD6B, FNTA, HCFC1R1,
ZSCAN29, XRN1, FAM199X, NCBP3, CASP2, PNN, TMEM62, SNHG6, RNF7, SRGAP2B, PNPLA6, ZSCAN20, DBP, DRG1, NOC3L, PIGA, GFM1, SETD3, POU3F2, C9orf85, PTPN4, DYRK1B, CTSH, HSPA14, IER5,
UTP23, CBX8, ZSCAN21, DOLPP1, PPIL2, ELMOD2, ZSCAN9, TGOLN2, ZNF419, MPHOSPH8, DDX41, DFFB, SPOUT1, CTTNBP2NL, LOC339874, LOC100507217, ARRDC4, YWHAZ, GSTZ1, TCF15, DANCR, SYS1, BET1L, MTRR, PIGT,
EIF2B2, LOC554206, CIT, TRIP10, ATPAF2, CDC42EP1, PSMD6, INTS3, GNA11, POLR2J3, OSBPL7, AASDHPPT, CEP192, ZNF580, SWSAP1, ZNF574, ABCD4, HDAC4, VCL, ZDHHC24, AEN, KCNAB2, TMEM205, PGP, STIP1,
SFXN5, SLC39A9, RBM8A, LYST, HSPD1, ADH5, IP6K2, ZNF746, GEMIN7, ADGRF3, CDK2AP2, HNRNPH2, PDCL, DHX30, SDHAF2, PLAG1, ADSL, MECP2, RAB1A, BCKDHB, NCAPD2, ETFB, CALM2, AMER1, FLJ22184,
UTP11, ZNF70, UQCRC2, TLE4, TMEM120A, CLSTN3, EEF1G, ACYP1, RGP1, IMP3, NEU1, STARD7, TROAP, RPS4X, DDOST, PSMC3IP, PDPK1, SLC25A19, CORO7, MIR4258, PIMREG, TPD52L2, EARS2, NXPE3, SMARCD2,
WDR59, UBE4B, PIWIL2, ZNF805, DDX46, DDIT3, MAMSTR, ZBTB45, ELMO2, TSLIG3C, NCAPD3, DENND4B, ZNF34, THAP12, SEPHS2, PPP1R35, FMC1, HINT2, FRYL, ZNF718, NFKBIB, TYW1B, CLTA, NDUFAB1, ARHGAP21,
AP1AR, GATAD2B, ADISSP, GGPS1, ZMYM2, YIF1A, ASB3, EEF1AKMT3, H4C1, FKBP8, BLOC1S1, ANKRD39, MTG1, NOMO1, BICD2, LOC100133315, TAF15, WDR70, HCG25, AP4B1, SRP68, CYTH2, MBOAT2, SNRNP40, RAB26,
HMG20B, NCKAP1L, DNAJC30, RAB3A, MED29, ZNF22, SNORA17A, GSTT1, TBC1D22A, KCNC3, ZNF696, ZNF772, HYKK, IFT46, SLC38A10, AURKAIP1, PLEKHA8, SLX9, VCF2, IL6ST, RPL37A, LOC644961, HSP90B1, FICD, RND1,
PHF19, MIPEP, CFAP20, TFB1M, DCBLD2, MZF1, LRWD1, TMEM138, CNOT12, OTUD6B, RNF121, ING4, PRKD2, PCGF1, PRPF40A, PRPF8, RRAGB, BRD7, KANSL2, GM2A, SORT1, DPCD, LAMP1, NAXD, HYOU1,
CAB39L, NPHP4, LMTK3, FGF22, YKT6, LMO4, MTHFD2, NUP98, UPRT, RSBN1L, APMAP, FIZ1, EXPH5, PLD3, MIR320A, RAB6A, ZNF767P, KCNQ1OT1, CNNM3, HERPUD1, SNHG29, ESCO2, RNF214, HOOK2, NSMCE4A,
AHDC1, TMEM267, PPP6R3, RPP14, C2orf42, TP53TG1, HNRNPUL1, MOSPD3, GPR35, TNPO2, BAK1, TBC1D31, AMMECR1L, MFAP1, CDNF, PIGM, UTP6, RUMY1, ZFYVE9, CFAP184, FTSJ3, SNAPC4, LCMT1, CCSAP, GON7,
PCBP2, RSPH4A, CDC42BPG, SNX5, TMEM160, CLNS1A, HFM1, FLVCR1-DT, DNM2, ABCB7, ZNF784, LMNTD2, USP4, MED19, RNF168, ATAD3B, C8orf33, TSTD2, DDX23, SUFU, URM1, CTNS, TP53I3, ZBTB11, COQ8B,
JUN, TRIM41, MYH10, GCN1, EXOSC6, PRDX1, BICRA, COX8A, AVL9, NLE1, B9D2, PTP4A1, ZNF517, TBC1D10B, FH, RCHY1, HNRNPA1, LZTR1, COX14, CBLN1, SMIM26, FAR1, ATP6V1G2, PRPSAP1, YDJC,
AKAP8, CNOT8, WIPI1, ZNF490, PAK1IP1, SF3A2, DIP2A, CSPP1, ZSWIM1, BCL7B, ORC5, SELENOF, RCC2, SAR1A, RAB12, ALDH1B1, ALG11, DOCK4, RAB36, PARS2, TRIM32, CETN1, ZFYVE21, CHEK1, DPH2,
SCLY, HLTF, GLCE, PAFAH1B2, MOB3A, GLUL, RPS27L, YWHAQ, MROH8, TARS1, ZNF367, JMJD6, IVNS1ABP, LINC01547, ZNF496, VRK1, SLC25A28, NUMB, TLN1, LOC148709, ZNF3, ACBD7, GLTP, SCAMP2, HNRNPUL2-BSCL2,
EIF1B, OAT, SNORA70, URB2, MORC2, FXR2, ECE2, CNNM2, HSPA1L, R3HDM1, ZNF138, CERS6, TMEM231, ACBD3, FAM161A, SRP9, DIAPH3, STK17B, PKNOX1, CEP104, OAZ1, STOML1, XPO1, GNG3, PSMA5,
COPS5, ZNF425, TRIR, TMX2-CTNND1, ZNF22-AS1, ZNF416, RPN1, RRP1, RNU12, PGAP3, AKTIP, ITFG2, NCAPG, SPATA24, RPS6, SETDB2, ARL16, TMX2, TOMM5, ZNF623, CRELD1, ORC6, DSCR8, SEC31A, GPN1,
AZIN1, RPUSD3, ADORA2B, GK5, PPOX, PMS2P4, PPP1R8, MEF2D, KHSRP, SLBP, DYRK1A, HEXIM1, MPZL1, PPIL1, ABHD2, SYS1-DBNDD2, NUCKS1, TTC14, MIR3191, METTL9, ZBTB49, STRIP2, KHDC4, TTC9C, ZNF547,
RPL36AL, LAMTOR4, SIRT1, ZNF736, NFYA, TMEM127, LOC100130238, OXNAD1, LRRC45, TMEM143, PPP1R14B, ERVK13-1, AFMID, TDRKH, TRIM35, HDLBP, RPS11, ID2, TWNK, ARID1A, ELAC2, USP42, NOP53, CNST, LAPTM4A,
CHD8, ZNF788P, SAAL1, ZNF823, GNL3L, ESYT2, WASF2, ACTN1, MIR4519, SPRYD7, UCHL5, RPL18A, TGFBR1, HOMEZ, DAZAP2, MAVS, ZNF791, SCAND2P, POLR1B, KMT5C, LOC645513, UBE2W, ZNF75A, PPP2R5D, TUSC2,
WASHC2C, SLC2A6, RERE, GART, CCDC8, ZNF799, ARFGAP2, MIR210, PLEKHH2, DPY19L4, PACSIN2, IGF2R, NAA20, PCNX3, TAF8, ZNF599, TPRA1, SDHB, MTERF1, ZNF446, SPRYD4, ZNF497, MED20, ATG101, DHX57,
ERCC8, GTF2H1, SCUBE1, MED7, FIG4, LOC256880, RBL2, S100PBP, SUMF1, SLC39A1, RIC8A, TACC3, HARS1, SMYD4, RGS2, USP49, LRRC59, UBL5, PAN2, EXOSC8, MRPS2, CATSPER2P1, ORMDL2, CTSA, STPG1,
VMA12, DCAF17, NEK7, PEDS1, DDX12P, PLCG1, GCSH, NET1, NCDN, GDI2, TXNRD2, CEP85, IPO9, GPR137C, SGSM2, ARV1, CTDSPL, OTUD3, NOL9, COG8, NDUFAF4, XRCC3, KIN, USP5, TCP1,
UCP2, STK11, AP3D1, BCAS3, MRPL4, IARS2, CDC23, ORMDL1, SNORD60, ALKBH5, SAP30L, WDTC1, DLK2, HMGCS1, DUSP1, SEPT5-GP1BB, MAGI3, BANP, BRWD3, PDCD2, RTTN, TOR1B, MDN1, MAPK7, TSPAN15,
HDDC3, LOC441242, RAB2B, DDB1, GLO1, FGFBP3, MYCBP, WBP1, TDG, SAMM50, OSBPL3, TPTEP1, SLC25A6, SLC25A44, VPS33A, POLR1D, TRIM46, SELENOI, FOSB, EBP, NFE2L1, ARMH1, ZNF681, MIR663B, SNRPD3,
TNRC18, TUG1, ZNF213, ASB16-AS1, ATP6V1H, PLPBP, CETN4P, SNORA17B, NRM, PRPF40B, SERHL, TANGO2, TMEM216, PTRHD1, LOC100506804, RRP9, PAK4, ASL, NTHL1, TMEM179B, ERBB2, DIAPH1, MORF4L2, MIER2, SUGT1,
GLRA3, TBPL1, INTS8, MXD1, LOC439994, MIR638, CLCC1, DERL2, RRP36, ZNF142, ARHGAP33, MVB12A, EEF1AKMT2, MIR3652, TMEM60, ANP32E, PRDM10-DT, SP3, EMG1, TSACC, SNHG7, RPS15, STAG3L4, PPP1R3F, TRMT2A,
HEY1, AKAP5, SF3B2, AK2, FRMD5, RPS6KA5, ABCA7, SSX1, MOSPD1, LMCD1, TRMT1, RPS14, COQ8A, EEIG1, PGD, DPH7, COPG2, L3MBTL2, SLC38A12, RAD1, TTC23, ABTB2, EEA1, CCDC90B, DDX24,
ZNF17, WBP2, ZNF626, ARL2BP, STARD5, WDR53, TAF6L, GBA1LP, THAP1, CAMTA1, REPS2, POLM, CGRRF1, PHTF2, KAT7, FAM78A, LRCH4, CLUHP3, LATS1, FBXO11, LOC642361, TEPSIN, PCSK7, BCAT2, CIPC,
HNRNPA0, MAPK9, PUM1, AP3M2, STRBP, ZNF777, SBDSP1, XAB2, YY1, CHFR, EMC9, SNAPC5, GFPT1, GPR108, MIR210HG, SH3GL1, KIF11, SUOX, NFYC, TRMT10C, SNRNP25, GTF2H3, LOC391322, THSD1P1, MST1P2,
THAP7-AS1, ANTKMT, GPR137, HNRNPLL, HNRNPK, MRPL23, SNORD49B, FASN, RGL2, TYK2, CBX5, MANBAL, ZNF524, DCAKD, EXT2, PHB2, KIAA0319L, DPF3, C4orf46, TXNDC16, KIFAP3, ZFAND2A, SNHG20, MAPK1, TPRKB,
SSBP1, PTPN1, REXO4, TFEB, NRF1, TTC33, SYDE2, MIR549A, SF3B5, SAMD4B, ARMC6, SMARCA2, NMRAL1, RNF20, B3GAT3, ECSIT, C5orf34, ACTL6B, POLRMT, NUDC, MLYCD, GAN, GNA12, LOC285484, RITA1,
PEX6, C1orf159, ASF1A, CIAO2A, IPO11, WDR6, TMEM45A, TIGAR, EDA, ZNF649, KLHL12, KIF20B, LONP2, MIR3188, PGK1, ABL2, ZNF212, SCARNA2, BBX, CCDC85C, ING2, STARD4, BNIP3L, OARD1, MAN1A1,
MYH9, RIOK1, FBXO45, RPA2, RNF157, ENHO, GALNT18, CBS, BUD23, GALNT10, SLC25A3, SRRM3, SAXO6, PABPN1, FCHSD1, DYNLRB1, ORAI3, PTMA, LAPTM5, SYNGAP1, TIMM50, ABHD8, STARD3NL, COG2, CATSPERG,
PRMT5, REEP6, ARFIP1, CCDC28A, RFX1, MTERF2, SON, MUS81, DHCR7, ZNF8, SMDT1, KGD4, NMT1, F11R, ANKRD28, JMJD4, FAM133B, UBQLN4, ACTMAP, ZDHHC13, OTUB2, WWP2, TFCP2, KDM3A, REPS1,
MMAB, PLEKHJ1, OXLD1, KRTCAP2, TAOK3, OTUD5, ATF6B, RTN4, MRPL40, ZFP41, ZNF23, ATP5PD, GOLGB1, HES4, MKRN1, ZBTB48, STX10, SNORA71D, DCPH1, RPL8, IPO7, EXOSC3, HARS2, EMC3, CD2BP2,
PEX1, MCM7, PKP4, ARPC3, ANKS3, LOC100129917, STX16-NPEPL1, GINS2, AGFG2, ATP5MC2, DHRS7B, RELCH, TRAF2, EMC8, NEURL2, POLR2J2, XRRA1, ERCC6L2, ZNF680, WDR62, ETFDH, TOR3A, UGT8, CANX, SLC46A3,
CAB39, UBXN6, RPL36A, TRNP1, TSR1, CENPA, B3GALT4, SOCS2, PURB, BBIP1, EBAG9, UBE2F-SCLY, METTL5, GMPPB, CDC25C, SNORA6, ENTPD7, CD320, MTFR2, CCT6A2P, KLHL25, GID8, COQ4, PRPF18, TRAF6,
RAB40B, FUNDC1, RBM25, SCAI, RSL1D1, ZNF768, TMA7, SPC25, CDK13, PNPLA8, MSRB1, MARCHF2, PPFIBP1, ERG28, CETN3, DHX8, CCNG1, YBX1, C11ORF48, RNF181, METTL8, CHTF18, BAMBI, FYCO1, CCT7
